# laminB1 over2

Organism: Homo sapiens
Source: Enrichr library Enrichr Users Contributed Lists 2020
Set type: gene lists contributed by users
Resource: https://maayanlab.cloud/Enrichr

Genes (679):
ABCB6 ABCC1 ABCC5 ABCF2 ABCF2-H2BK1 ABHD5 ACAP3 ACKR3 ACSL4 ADAM17 ADCY6 ADCYAP1R1 ADGRB1 ADGRG1 ADPGK AGK AGT AGTRAP AHCYL2 AKAP1 ALDH4A1 ALG12 ANGEL2 ANKRA2 ANKRD27
ANKRD54 ANO6 ANXA7 AP1B1 AP3B2 AP5S1 ARAF ARFGAP3 ARHGEF18 ARHGEF7 ARL6IP5 ARMCX2 ARMCX5 ARSA ASAP2 ASCC1 ASPG ATG13 ATG7 ATG9A ATL3 ATOH8 ATP11B ATP1B1 ATP6V1C1
ATP6V1D ATXN2 ATXN2L B3GAT3 B3GNT9 BAG5 BARX2 BCL7B BHLHE40 BLCAP BMF BNIP1 BORCS5 BPNT1 BRD3 BRINP2 BRPF1 BTAF1 BTBD10 C1QTNF5 CACFD1 CACHD1 CALCOCO1 CALM2 CAPN15
CAPN7 CAV2 CBR1 CBR3 CBR4 CBX8 CCDC190 CCDC93 CCNT1 CCP110 CCPG1 CD109 CDC25A CDC40 CDC5L CDCA8 CDK14 CEND1 CENPQ CENPX CEP68 CERS1 CHMP2B CHST3 CHST8
CLK4 CLUH CMTM3 CMTM6 CNEP1R1 CNIH1 CNIH3 CNN2 CNNM2 CNOT8 CNPY3 COA4 COG3 COG6 COL1A2 COMMD10 COPG2 COPS8 COQ8B COQ9 CORO1C CORO7 COX11 COX18 CPNE1
CPSF7 CPXM1 CRELD2 CSTF3 CTIF CTNS CTR9 CUL9 CYB5D2 DCAF6 DCLK1 DCLRE1C DCPH1 DCUN1D4 DDIT3 DFFA DGCR8 DHRS4 DHRS4L1 DHRS4L2 DHX33 DLG4 DNAJB6 DNER DNM2
DNMBP DOCK1 DPH2 DPH7 DPP9 DSN1 DUSP11 DUSP12 DUSP16 DYNLT3 DYRK1B E2F5 E2F6 E4F1 EGFR EGLN3 EHD3 EHMT1 ELMOD2 EME2 EMP2 ENC1 ENOPH1 ENSA EP400
EPC1 EPHA4 ERCC6L2 ERMARD ERRFI1 ETFDH ETV4 EXD2 EXO5 EXT1 FAABTP FAAP20 FAM171A1 FAM171B FAM219B FAM220A FAM220BP FAM222A FAM234A FAM3A FAS FBXL4 FBXO9 FIG4 FIZ1
FLNB FNDC5 FOS FOXRED1 FXR1 GABBR1 GABRA4 GABRB1 GALNT2 GANAB GAS6 GATD1 GDAP1L1 GDF1 GDPD1 GFOD2 GGA3 GINS1 GJC3 GLG1 GMCL1 GMCL2 GMPPB GNB5 GNG7
GOLPH3L GON7 GPC4 GPRASP1 GRB14 GRIA1 GRSF1 GSPT2 GTF2H1 GTPBP2 GTPBP3 HABP4 HAP1 HAUS8 HCFC1 HDHD3 HDHD5 HECTD1 HINFP HLTF HMBOX1 HMBS HMGN3 HNRNPA3 HNRNPLL
HNRNPU HPS5 HSDL1 HSPA2 HSPA4L HSPH1 HUS1 ICAM1 ICE1 IFITM2 IFITM3 IFNGR1 IFT140 IFT43 IFT81 IGDCC4 IGSF3 IGSF9B ILF3 ING1 INPP5F INTS13 INTS3 INTS5 ISCU
ITFG1 ITGA7 JAKMIP3 JMY KCND2 KDM1B KDM2B KGD4 KIF13A KIF5C KLC2 KLHL11 KLHL12 KLHL21 KLHL22 KLHL23 KLHL25 KLHL28 KPNA1 KXD1 LACTB LEMD2 LEPROT LGALSL LMNB1
LMNB2 LONRF2 LRP1 LRP6 LRRC47 LRRC49 LRRC8C LRSAM1 LTV1 LYSMD2 MANEAL MAP2K4 MAPKAPK2 MARK1 MAT2B MBD1 MCM3 MCM6 MCUR1 ME2 MED1 MED22 MFN2 MFRP MFSD8
MIEF1 MIEF2 MIER1 MINPP1 MIS12 MKNK1 MOB3A MOSPD2 MPHOSPH6 MRPS10 MRTO4 MSANTD3 MSANTD4 MSI1 MSRA MTA3 MTERF2 MTFR1 MTFR1L MTG2 MTMR11 MTX3 MXRA8 MYCL MYCLP1
MYO10 MYO1D MYO1E NAA30 NAA60 NCOR2 NDRG3 NECAP1 NEGR1 NELFA NELFE NFIB NFIL3 NIF3L1 NIPSNAP1 NKAIN2 NLK NLN NMNAT1 NOCT NOL4L NOMO1 NOMO2 NOMO3 NOP56
NOTCH1 NR2F1 NRBF2 NRBP1 NSD1 NT5M NTPCR NUDCD3 NUDT9 NUMA1 OAF OARD1 OGFOD2 OPTN ORC5 ORMDL3 OSBPL5 OTUB2 P3H1 PA2G4 PAPOLA PARN PARS2 PARVA PATZ1
PCDH7 PDCD7 PDGFRA PDK2 PDP2 PDRG1 PER1 PFAS PFKFB2 PFKFB3 PFKM PGAP2 PHF12 PI4KB PIAS4 PIGQ PIK3IP1 PIMREG PITPNB PKN2 PLAU PLCB3 PLEKHF1 PLEKHG3 PLK1
PLPPR2 POLR2C POLR2M POM121 POM121B POM121C POMGNT2 POP7 POR PORCN PPCS PPIF PPIP5K2 PPM1B PPME1 PPP1R8 PPP2R3A PPP2R5D PRKAG2 PRKAR2A PRKCA PRPF18 PRPF40B PRPS2 PRR14L
PRRC2B PRUNE1 PSD3 PSEN2 PSMF1 PTBP1 PTPDC1 PTRH1 PUS7L PWP2 PXDN QSOX1 RAB2B RABGGTA RABL6 RAD1 RAD17 RALBP1 RBBP6 RBM39 RCC1L RCCD1 REEP2 RELA RETREG3
REXO4 RFT1 RFXANK RGMA RGS12 RGS3 RGS7 RHBDD1 RHOT2 RIC3 RMND5A RNASEH1 RNF114 RNF121 RNF168 RNF185 RNF26 RNF40 RNPS1 RPRD1A RRM2 RSL24D1 RSU1 SAC3D1 SALL1
SARNP SART3 SAT2 SBNO2 SCAF1 SCAMP2 SCG2 SCLY SCRN3 SDE2 SDHAF3 SEC14L1 SEC24B SELENON SENP5 SEPSECS SETX SH3GL1 SHCBP1 SHISA5 SIGMAR1 SIN3B SLC13A3 SLC16A2 SLC25A25
SLC25A28 SLC2A1 SLC30A6 SLC31A2 SLC35E3 SLC35F1 SLC36A4 SLC38A3 SLC39A10 SLC39A3 SLC4A4 SLC6A11 SLC7A6 SMARCD2 SMCR8 SMG5 SMG7 SMIM20 SMIM8 SNAPC5 SNX33 SNX6 SORBS3 SORCS1 SPATA2
SPCS3 SPG11 SPIRE1 SPPL3 SPRYD4 SPSB3 SRD5A3 SREK1 SRR SRRM2 SSBP2 ST6GALNAC3 STARD4 STARD7 STRADB SUOX SWT1 SYAP1 SYNJ2 SYVN1 TAF9B TATDN3 TBC1D1 TBC1D10A TBC1D17
TBC1D22A TBL2 TCF7L2 TDP2 TDRD7 TDRKH TECPR2 TFE3 THTPA THUMPD1 THUMPD3 TIA1 TIPARP TJP2 TLE3 TMC7 TMEM106C TMEM109 TMEM123 TMEM167B TMEM201 TMEM218 TMEM259 TMEM40 TMEM60
TMEM94 TMTC1 TNFAIP1 TNFRSF19 TNFRSF1A TNFRSF21 TNRC6A TOB2 TOE1 TOP3B TOR3A TOX4 TPRKB TRAF3 TRAF7 TRAK1 TRAPPC5 TRIAP1 TRIM2 TRIM9 TRMT1L TRMT2B TSC1 TSFM TUBA4A
TVP23A TXNDC5 TXNL4B TYK2 UBAC2 UBAP2 UBE2G2 UBE2O UBP1 UBQLN1 UBR1 UBR7 UBXN2A UNK UPF1 UROS USP11 USP12 USP20 USP53 USP8 UTP23 VASN VASP VCL
VMAC VOPP1 VPS4A WASHC5 WDR41 WDR5B WDR91 WIPI1 XTBD1 XYLT2 YTHDC2 ZBED4 ZBTB14 ZBTB2 ZBTB45 ZC3H11A ZC3H11B ZCCHC14 ZCCHC7 ZCCHC9 ZDHHC12 ZFP1 ZFP64 ZKSCAN3 ZKSCAN4
ZMIZ1 ZMYM3 ZMYND8 ZSWIM4
